RPS27L (Homo sapiens): relations recorded in MSigDB transcription factor motif sets

RPS27L has its expression controlled by DBP; ELK1; TP53 [PMID 15016801, 16260627].